# negative regulation of transcription regulatory region DNA binding (GO:2000678)

Organism: Drosophila melanogaster
Source: FlyEnrichr library GO Biological Process GeneRIF
Set type: genes linked to the term through PubMed papers that mention both

Genes (21):
Act88F, AGO2, apt, BEAF-32, brk, brm, Cf2, Dcr-2, eve, eyg, Iswi, Mad, Nelf-E, pho, Sxl, Trl, tup, w, y, zen, zld
